ZFPM1 (zinc finger protein, FOG family member 1)
Homo sapiens, ChEA3 tissue library, colon

Content: genes co-expressed with the factor in samples of this tissue

Co-expressed genes (300):
FLYWCH2, REEP4, SPATA2L, TMEM134, PIK3R2, AC104532.2, F8A3, BORCS8-MEF2B, AC004980.7, RANBP3, PMS2P1, SNAPC2, SLC75A1, CDPF1, RP11-20I23.3, RP11-77K12.1, TTC33, NAA38, C12orf57, COMMD7, ADGRF3, BLOC1S4, CHMP6, PIN1, NDUFA7,
MRPL43, BOLA3, ZNF775, POLR2I, RP11-80H5.5, SCAF1, B3GAT3, PEX16, PCTP, ZNF706, COPE, RNF25, SLC22A17, FXYD1, AUP1, CCDC159, CLPTM1, KXD1, LRRC24, JOSD2, CAAP1, APBA3, NOL7, ZNF691, ATAT1,
PPDPF, ABHD8, RP11-561C5.4, C1orf210, ABCC11, AC241585.1, C19orf53, SGF29, ST6GALNAC4, GALT, C8orf82, CDADC1, TMEM175, COX6B1, ABHD14B, PAM16, BIN3, ETFRF1, ZNF606, TBC1D10A, DR1, ANKMY1, RNF5, AC006486.9, ZNF576,
CYTH1, LAMTOR1, AC011513.3, NPHP3-ACAD11, ZNF767P, NELFE, MARCHF3, ZNF282, DCAF6, MIF4GD, C14orf119, PFN1, SLC29A3, MAP1LC3A, CCDC92B, B3GNT8, MRPL34, RAB4B-EGLN2, WASH3P, PRSS3, NDUFC2-KCTD14, GARIN5A, DDX49, CDK2AP2, OXNAD1,
PLPBP, TMEM143, TMSB4XP4, PEX14, DPM2, NDUFA3, CARD19, HCFC1R1, FSAF1, DCAKD, COG1, TRABD, POP4, DHRS4, BBS1, RP11-371E8.4, WDR83OS, RP11-196G11.1, GTF3C5, CH507-9B2.1, EXOSC5, YIPF2, BRME1, RPP25L, CDK9,
ELL, CCL15-CCL14, BTD, CCR10, STX5, UBE2L5, ZNF226, NDUFB10, PLPP6, SNU13, RBX1, C1orf52, SPSB3, RETREG3, ZNF687, DAD1, EMC4, SUGP1, ATP23, OST4, RABGGTA, ZBTB45, OSGIN1, CPSF4, TMUB1,
GSS, PEX39, SYNJ2BP-COX16, RP5-874C20.8, HAUS7, DTNBP1, TMEM60, BABAM1, ATF1, SH3BGRL3, TRIP4, DNAJC15, MRPL55, OTUB1, FARS2, OLFML3, SPA17, RP11-26J3.4, SNURF, LGALS3, FOLR2, SIRT7, IQSEC2, OGDH, PTPDC1,
MRPL12, PIP4K2C, RP11-977G19.10, GNG5, RP11-404P21.8, NDUFB11, ZFPL1, TECR, RNF146, NDUFS7, ADIPOR1, SGSM3, NDUFB6, RP4-613B23.5, POMK, CUX1, GOLGA7, ZNRF2, TMEM69, RAB11B, FKBP2, MUS81, CST3, DHX16, TPGS1,
C20orf96, C10orf95, RP11-244H3.4, NDUFA12, ATP6AP1, TP53I13, PRR15L, CENPM, MED16, RAD23A, ZNF232, CXCL14, ATP5MJ, RP11-849H4.2, MTLN, COA4, PEDS1, SLC35A4, CISD1, ZBTB17, KGD4, BRK1, SPRTN, TRPT1, ANG,
BOLA2, TMEM171, NRF1, RPS28, TTLL4, ATP5PF, CCDC7, CARINH, METTL26, PSMD10, MFSD8, POU4F2, UBQLN4, SMIM19, LRRC26, KRT8, RP11-475E11.9, LYPLA2, DDX20, NDUFB4, XRCC1, PPP1R7, STX8, TSLIG1, RGS10,
SOX30, NUDT16L2P, RPTOR, C9orf152, MTG1, ZFP64, SBDSP1, C1orf50, TMEM98, ZSCAN16, ECD, GPANK1, FKBP1B, CMTM7, STK16, DDX12P, PSTK, RPUSD1, ADRM1, PDCL3, CMC4, TMED5, LXN, WBP1, MIEN1,
PIN4, AK8, DNAJC17, GAL3ST2, MCEE, TCN2, EIF2B1, ATOH1, ADGRG1, ARL6IP6, BFAR, GLOD5, RP11-452D2.2, TAPBP, MRPL2, ABCC10, METAP1, CAMTA1, IGFLR1, TPP1, RIN1, DPY19L2P3, RP11-302M6.4, TCHP, DPM3
